basophil degranulation
Rattus norvegicus, Gene Ontology annotations

The regulated exocytosis of secretory granules containing preformed mediators such as histamine, serotonin, and neutral proteases by a basophil.

Identifier: GO:0002561
Parent terms: is a leukocyte degranulation; part of basophil activation involved in immune response; part of basophil mediated immunity
Aspect: biological process
Evidence codes: IMP mutant phenotype

Genes annotated directly (1):
- Pi4k2a (phosphatidylinositol 4-kinase type 2 alpha): involved in, IMP PMID:17122963
